Organism: Homo sapiens
Source: Harmonizome dataset HMDB Metabolites of Enzymes
Set type: metabolite
Association: protein-metabolite associations by manual literature curation
Measurement: association by literature curation

Genes (34):
- LIPE (lipase E, hormone sensitive type)
- SLC27A1 (solute carrier family 27 member 1)
- CPT1A (carnitine palmitoyltransferase 1A)
- LIPC (lipase C, hepatic type)
- LPL (lipoprotein lipase)
- PNLIPRP2 (pancreatic lipase related protein 2 (gene/pseudogene))
- CEL (carboxyl ester lipase)
- APOA1 (apolipoprotein A1)
- PNPLA4 (patatin like domain 4, phospholipase and triacylglycerol lipase)
- APOA4 (apolipoprotein A4)
- PNLIPRP1 (pancreatic lipase related protein 1)
- DGAT2 (diacylglycerol O-acyltransferase 2)
- MOGAT1 (monoacylglycerol O-acyltransferase 1)
- MTTP (microsomal triglyceride transfer protein)
- CES1 (carboxylesterase 1)
- CETP (cholesteryl ester transfer protein)
- PNLIP (pancreatic lipase)
- CPT2 (carnitine palmitoyltransferase 2)
- LIPG (lipase G, endothelial type)
- APOB (apolipoprotein B)
- P4HB (prolyl 4-hydroxylase subunit beta)
- LIPA (lipase A, lysosomal acid type)
- PNPLA3 (patatin like domain 3, 1-acylglycerol-3-phosphate O-acyltransferase)
- LIPF (lipase F, gastric type)
- PLB1 (phospholipase B1)
- CPT1B (carnitine palmitoyltransferase 1B)
- APOA5 (apolipoprotein A5)
- MOGAT3 (monoacylglycerol O-acyltransferase 3)
- DGAT1 (diacylglycerol O-acyltransferase 1)
- MGLL (monoglyceride lipase)
- APOC3 (apolipoprotein C3)
- CD36 (CD36 molecule (CD36 blood group))
- MOGAT2 (monoacylglycerol O-acyltransferase 2)
- APOE (apolipoprotein E)

Gene list: TG(20:3(5Z,8Z,11Z)/18:3(9Z,12Z,15Z)/24:1(15Z))
Link: http://www.hmdb.ca/metabolites/HMDB51285
